# electron transport coupled proton transport

Organism: Canis lupus familiaris
Source: Gene Ontology annotations
Aspect: biological process
Evidence codes: IBA biological aspect of ancestor; IEA electronic annotation

The transport of protons against an electrochemical gradient, using energy from electron transport.

Genes annotated directly (4):
- MT-CO1: involved in, IEA
- ND4 (NADH dehydrogenase subunit 4): involved in, IBA; IEA
- ND5 (NADH dehydrogenase subunit 5): involved in, IBA; IEA
- NDUFS7 (NADH:ubiquinone oxidoreductase core subunit S7): involved in, IBA; IEA

Identifier: GO:0015990
Parent terms: is a energy coupled proton transmembrane transport, against electrochemical gradient
